Organism: Homo sapiens
Source: Probes & Drugs

Targets (8):
- NPSR1 (neuropeptide S receptor 1): biochemical pActivity 5.3
- BCHE (butyrylcholinesterase): biochemical pActivity 4.79
- LMNA (lamin A/C): biochemical pActivity 6.82
- MEN1 (menin 1): biochemical pActivity 4.43
- CHRM1 (cholinergic receptor muscarinic 1): biochemical pActivity 5.18
- ACHE (acetylcholinesterase (Yt blood group)): inhibitor; biochemical pActivity 7.35; cellular pActivity 6.7; drug target
- AMPC: biochemical pActivity 4.25
- KMT2A (lysine methyltransferase 2A): biochemical pActivity 4.43

Compound: NEOSTIGMINE
